Breast_Finetti08_16genes
Homo sapiens, GeneSigDB

Table 1. List of the 16 kinases from the gene cluster identified byquality threshold-clustering

Tissue: Breast
Study organism: Human
Platform: affy_U133Plus2
Source paper: PMID 18245477, Table11

Genes (16):
AURKA, AURKB, BUB1, BUB1B, CDC7, CDK1, CHEK1, MASTL, MELK, NEK2, PBK, PLK1, PLK4, SRPK1, TTK, VRK1
